# Wnt signalosome assembly (GO:1904887)

Organism: Homo sapiens
Source: miEAA, GO Annotations indirect mature

microRNAs (4):
hsa-miR-205-5p hsa-miR-335-5p hsa-miR-582-3p hsa-miR-582-5p
